MP_FUSION_OF_VERTEBRAL_BODIES
Mus musculus, MSigDB 2026.2.Mm, Mammalian Phenotype Ontology

improper union of the main cylindrical portion of adjacent vertebra ventral to the vertebral canal

Exact source: MP:0004612

Members (12):
Uncx, Plxnd1, Noto, Enpp1, Nrarp, Tbx1, Hes7, Smg9, Tbx6, Psph, Cert1, Bmp7
